# ARTERY

Organism: Homo sapiens
Source: Enrichr library TISSUES Curated 2025
Set type: genes or proteins expressed in a tissue or cell type
Resource: https://tissues.jensenlab.org/Search

Genes (176):
A2M, ABHD18, ADH1C, AEBP1, AGER, AKT1S1, ANGPT4, ANGPTL4, ANP32E, ANTXR2, APBB2, ARHGAP17, ARMC8, ARMCX1, ATP13A3, ATP6AP2, C1GALT1C1, C1QTNF3, CALD1, CCL18, CCL23, CCN2, CD320, CDCA8, CDH13,
CDK5RAP3, CLCN2, CLCN3, CLCN5, CLCN6, CNN1, COG6, COMMD6, COPB1, COQ5, CRISPLD1, CSRP2, CSTF2T, CTHRC1, CTNNBL1, CYP4X1, DCBLD2, DENND1A, DIMT1, DNAJB6, DNAJC13, DPP8, DROSHA, DYNC1LI1, EGLN1,
EGLN3, EIF2A, EIF3K, EIF3L, EIF3M, ELP5, ENOPH1, ENSA, EXO5, FBN2, FGF5, FKBP5, FLNB, FN1, GFM2, GLB1L2, GLT8D1, GNPDA2, GPBP1, GRHPR, GSTM1, HHIP, HILPDA, HM13, INPP5F,
INTS4, ITGA11, ITGAV, KCNMA1, KCNMB1, KCTD10, KLHDC1, LAS1L, LIN37, LRP10, MCAM, MCCC1, MCOLN1, MED6, MIA3, MINDY3, MMP10, MORF4L1, MRPL1, MS4A6A, MSTO1, MXD3, MYEF2, MYL9, NFXL1,
NME6, NOB1, NOTCH1, NOX4, NSUN3, ORMDL2, OSTF1, PARP6, PDGFD, PDSS1, PDZD11, PGAP6, PGM2, PGR, PHF10, PHLDB2, PLCD1, PLOD2, POGK, POGLUT2, POLR1A, PPP1R14A, PPP4R3A, PROM1, PSMC6,
PTGIS, PTPRG, PUM1, RANBP1, RIPK3, RPL5, RUVBL1, SAMD1, SAMD9, SCPEP1, SEC23IP, SECISBP2L, SHROOM3, SLC14A1, SLC40A1, SMAD7, SMOC2, SPOP, SPRY4, SPTAN1, SSR2, STOML1, SUMO2, TAGLN, TBC1D8B,
TCEAL6, TCEANC, TCERG1, TCTN1, TDRKH, THBS1, TJP2, TRMT1L, TRPV4, TSC2, TSC22D3, TTC23, TTC4, TWF2, TWSG1, UNC50, USP21, VCAN, VIM, VIRMA, VKORC1, WDR41, XRCC5, YIPF5, ZC3H15,
ZNF419
